Transcription factor: SP3 (Sp3 transcription factor)
Species: Homo sapiens
Database: ChEA3 tissue library, fibroblast
Content: genes co-expressed with the factor in samples of this tissue

Co-expressed genes (300):
NUFIP2, PANK3, MED13, SMCHD1, RLIM, NCKAP1, ARFGEF2, CEP192, ICE1, DDX6, PDS5A, DYRK1A, SMG1P3, MIB1, NUP153, UBA2, TASOR2, XPO1, EIF4B, SMAD4, USP24, IPO7, HECTD1, PPP4R2, ATP11B,
RNF169, TAOK1, OPA1, TNPO1, ZDHHC20, FBXW11, STAG1, TOPBP1, YES1, FEM1B, PRKDC, STRN, BACH1, SRSF1, SMAD5, SACS, TRIP12, ARPP19, NUP155, SPRED1, RANBP2, GNA13, CSDE1, KLHL15, DDX17,
RBM12, DEK, RBM27, PURB, ANAPC1, RIF1, PPP1CC, ATM, TMPO, EPC2, TCF20, TRIO, NR2C2, CAB39, DHX9, DPY19L1, CEP120, NSD1, DIDO1, IPO5, WAPL, NR1D2, ACAP2, AHCTF1, NUP205,
NUP98, SMG1P1, HAUS6, MEX3C, PARG, BTAF1, HNRNPU, RBM15, PRKD3, RALGAPB, XPO4, SMG1, CAPRIN1, DHX15, UBE3C, PIKFYVE, ZNF24, DMXL1, DDX3X, MATR3, PCNX1, FRYL, G3BP1, UBXN7, VIRMA,
ATP13A3, RBM12B, MCL1, XPOT, TOP2B, HEATR1, NRIP1, PLCG2, NUDT21, USP9X, USP37, ITCH, WDFY3, CLTC, CANX, CHD8, LRPPRC, MED13L, DNAJC10, BIRC6, AGPS, ZFYVE9, CKAP5, CREBZF, STT3B,
SPAG9, HASPIN, CRKL, CHD6, UHMK1, AGFG1, CEP350, CTNNB1, HIPK1, UBE3A, DIP2B, HDLBP, BTBD1, SCAF8, MIER3, UBR5, CERS6, ALMS1, HNRNPK, LRBA, TRAPPC10, NUCKS1, KLHL11, PHF3, NOTCH2,
MCMBP, PIK3C2A, CSE1L, TAF4B, TOMM70, RTTN, ZNF354C, MTX3, AFF4, MAPK9, RC3H2, CNOT1, ARL5B, DNAJC13, KIF5B, ZDBF2, XRCC5, BRWD1, USP25, PTBP3, TLK2, PRKAR1A, SMARCA5, TOP2A, TNKS,
PTPRG, YAP1, DHX40, APPL1, KDM1A, RASSF8, ARHGAP5, H1-5, NAB1, RLF, CTDSPL2, ADNP2, G3BP2, H2AC11, CAND1, HIPK3, UHRF2, RAD23B, ETF1, GSK3B, NCOA2, AKAP11, FIGNL1, PSD3, HYCC1,
SLC39A14, EEF2, UTP20, POLQ, ECPAS, RBM39, ARFGEF1, ATF7IP, PRKAA1, COG3, DDB1, TNKS2, ZNF217, KNTC1, EIF4G2, TRIM37, ZNF460, NAA50, USP12, CENPI, BNIP3P24, DENND11, RYKP1, CAMSAP2, BRAF,
TMED8, HLTF, U2SURP, H2BC18, NEMP1, PPP4R1, FBXL3, LSM14B, CHD4, H1-4, SF3B1, ZFP91, SP1, ZC3H11A, RMND5A, IPMK, SETX, ANKRD27, BLTP2, OTULIN, TRAPPC8, SEC23A, EEIG2, SOCS4, TM9SF3,
ARHGEF12, LMNB2, H1-2, SMCR8, RP11-373N22.4, GTF2I, DIS3, AP1G1, SCRN1, WDR82, SP4, CRYBG3, H2AC19, GEMIN5, NDC1, ZNF664, RP11-73B8.2, FBXO28, NSD2, AXIN1, BLTP1, AZIN1, THAP12, SUPT16H, CHSY1,
CHML, RP11-445J14.1, TRA2B, MSH6, CAMSAP1, USP32, HSPA13, AL109923.1, RAP2A, LTN1, RFWD3, ARHGAP21, VCPIP1, DDX21, DOCK1, ZNF736, SF3B3, SPDEF, GTF2A1, SPOPL, ELOCP30, PI4K2B, RNMT, CHD1, SLF2
